# PIN1 (peptidylprolyl cis/trans isomerase, NIMA-interacting 1)

Organism: Homo sapiens
Source: ChEA3 tissue library, hematopoietic
Content: genes co-expressed with the factor in samples of this tissue

Co-expressed genes (300):
CU104787.1, COPE, ISOC2, DCXR, CD320, MRPL41, LSM4, MIF, RNF126, RP11-195C7.3, RABL6, CHCHD2, GBX2, MRPL12, FOXD3, BCL2L12, CHCHD3P2, WDR18, GOLGA2P1, MIOXP1, RP11-284L19.1, CTA-444M12.3, MTCO3P41, XX-FW81066F1.2, RP11-22C11.1,
RP11-715G15.2, PRMT1, AURKAIP1, RP11-529A4.5, RP11-240G22.1, MTCO1P56, ARMC6, AC068135.1, NDUFA11, AC098592.7, CLPTM1LP1, PRDX4P1, RP11-351E7.2, RP11-408E5.8, FOXN1, AP000563.2, AP1S1, COX5B, GPR19, OR5H14, COX8A, POLR2E, ACTL9, RP11-577N1.2, YIF1B,
AC103564.6, VCX, GAGE12J, AP000889.2, COXFA4, CCDC34P1, MTCO3P45, SNCG, RP11-57A19.4, EIF4EBP1, RPL35, IMPDH1P4, UBE2S, PPARGC1A, MAGEA9, PCYT2, SERF2, CCDC124, SLC19A3, HSPBP1, RP11-124L9.1, LAGE3, PAGE1, GAGE1, DNPH1,
PYCR1, DRAP1, NMBR, BBLN, PPAN, RP11-227H4.1, GPS1, RAC3, AC024592.12, LMAN2, CLUH, EIF3G, PYCR2, CYC1, MDH2, MRPL28, NOC2L, UQCRQ, EIF5A, MAGEA3, SPDYE5, AC004556.1, CMC2, MRPS34, SNAPC3,
ADRM1, NOP10, FDXR, ARPC1B, CT47A10, CT47A2, CT47A3, CT47A4, CT47A5, CT47A8, CT47A9, TBL3, ZNF471, UBL5, ATP5MF, MRPL38, SPATC1L, OR4G1P, TBX22, SNRPB, TRIM28, REEP6, UBE2M, CATSPERZ, RP11-241F15.9,
TRGVB, THOP1, NDUFAB1, TMUB1, HBG1, RXRG, CTD-2134P3.2, MYDGF, RANBP1, SNRPA, TMED9, SDF2L1, MRM1, TSSC4, SLC25A1, TOMM40, NDUFB7, NDUFC2-KCTD14, YDJC, PAGE5, NME2, TMEM247, GADD45GIP1, ATP5F1D, RP11-629B11.4,
ATAD3A, RPS19BP1, TMEM161A, PRELID1, USP44, MAGEB1, CTD-2535L24.2, SGSH, KISS1R, STRA13, LINC01556, GSTO1, RP11-492I2.1, CSAG1, DYNC2I2, RP4-613B23.5, TMEM207, TRIM60P11Y, LONP1, RUVBL2, OR4G11P, SYNPR, CTD-2014N11.2, CCDC106, MRPS12,
BUD23, NOPCHAP1, TNNI3, TRMU, SELENOH, SNAPC2, AP2S1, APRT, PRPF31, MVP, MAGEB2, RPS15, XAGE1A, RPL13, KLHDC3, NDUFB11, UBL4A, CDT1, PPP1R14A, GSTP1, ANAPC11, ISYNA1, MVD, MDK, PPP1CA,
PES1, NDUFS6, TRDN, EYA4, CTD-2355J17.2, C19orf81, PRDX5, PDCD6, USP5, ITPKA, ENDOG, CTXN1, MAD2L2, RER1, TUFM, PSMD3, GPX4, EMP3, CIMAP1D, MAGEB16, ACADS, RP11-555K2.1, COMT, FAM178B, PXK,
RP11-407A16.8, COX5A, SYNGR3, LYL1, PFKL, OAZ1, SLC52A2, RBM42, ZNF189, COX7A2, RP11-730A19.5, AC009133.22, POP7, RP11-408A13.2, TRAV39, NUDC, RP11-478C6.2, GALK1, MICOS10, SLC3A2, ZNF571, COMTD1, CHLSN, FAU, DVL1,
GTF2H4, NMU, UQCR11, RAVER1, RPS27, RFPL4B, RP5-1000K24.2, PSMD8, STUB1, UQCR10, MED28P1, KIFC3, SSTR4, STAR, EEF1D, GJD3, RPS6KB2, CSPG5, XAGE1B, TUBB4BP6, IFITM1, BOP1, CDC37, NELFB, NDUFA13,
NFKBIL1, OR5H8, NHP2, RP11-640N20.9, ASF1B, PRKCSH, PSMA7, HSPB1, EGFL7, ATP6V1F, RPL36, ECI1, MPG, UQCRH, KDELR1, RRP1, MBD3, PFN1, ATP6V0E2, VARS1, MED16, GRAMD4P4, CSMD2, EDF1, RP11-30K9.7
